# TRAFD1 (TRAF-type zinc finger domain containing 1)

Organism: Homo sapiens
Source: ChEA3 tissue library, urinary
Content: genes co-expressed with the factor in samples of this tissue

Co-expressed genes (300):
TRIM16, MSX2, RNPEP, VGLL1, PPP1R3D, TFAP2C, SLC29A3, KAZALD1, PRSS22, CNNM4, GPKOW, ADCK2, THEM6, MMEL1, ACTL10, TEKT5, SMARCD2, IGFBP3, MB, SOX21, IGKV2OR2-10, CACNG4, USP5, DPP3, KCTD5,
PDLIM1, SLC35A2, UPK3B, STS, RGS19, PTPRU, S100P, PANX2, PLXNA1, ALPG, PLEKHF1, BAK1, RP11-719K4.3, TRIM31, ARSH, SPINT2, TLE6, MYH14, DDX23, BCAP31, HSD17B1P1, GIPC1, UNC93B1, CAPN1, AP1B1,
BATF, TSPAN13, SCPEP1, GJD3, TJP3, KRT19, CNN2P1, FRAT1, AVPI1, SHKBP1, PHLDA3, COPG1, HPS6, POU2AF2, SH3GL1, COMT, LGALS3BP, DGKQ, GRIN2D, MAN2B1, SNCG, PI4K2A, FOXO6, PPP6R1, MCIDAS,
FRAT2, SLC35C1, RHPN2, GALNT2, RBBP8NL, GCN1, SLC61A1, CLIC3, DERL1, JPT2, PAQR4, IER5, TSSK5P, DIPK2A, TPI1P2, ELF3, RP13-766D20.1, VILL, IFNL3P1, IGFL1P1, RP11-81M19.3, ALOX15, NSF, WNT7B, GMDS,
MISP, LPCAT4, MTA2, HOXC13, FGD3, DAGLA, ADA, TMED3, BID, PRMT2IP, TCFL5, PLEKHS1, SREBF1, SEPTIN8, RIPK4, HID1, CCL17, PEDS1-UBE2V1, RP11-34P13.16, PPFIA3, GFUS, G6PD, RAI1, SEMA3E, NTF4,
UPK1B, ATP5MF-PTCD1, SPINT1, TSPAN17, CHPF, WFS1, GPX2, REEP4, CH507-42P11.2, EFNA3, RARG, PRICKLE3, CTD-2514C3.1, ZNF263, IDH1, FSCN2, DNASE2, GYS1, ALDH18A1, TOR3A, LRP11, FLII, CRACDL, BCAT2, SEC61A1,
CANT1, STYK1, TSPAN15, GID8, MBOAT7, FOXA1, RP11-108K14.8, LSR, YTHDF1, GSR, DNAJC5, TRAF7, PTGER4, TMBIM1, GOLGA5, CHMP1A, LOC440461, SRMS, PGD, NXPH4, SLC1A5, UBL4A, PRSS36, CSTB, CLDN4,
RP11-326L17.1, TMEM187, MPG, JPT1, SRC, CDR2L, DHCR24, PYM1, TTC9, LRRC59, VSIR, WNT3A, IL17D, DGCR2, BIK, WDR45B, EIF4G1, FXYD3, KEAP1, AP2M1, IKBKE, ADRM1, TMC6, SLC52A2, AGR2,
ADORA2B, CPZ, WNT10A, EYA2, TMEM54, KRT33A, SRXN1, DOLPP1, LIPT2, NOMO1, RP11-253M7.3, GALNT12, BNIP5, NHSL3, TOMM34, OTUD1, ITPKC, DHX32, PCNX3, RP11-205A8.3, OVOL2, PCDH7, DUSP13B, TACC3, SYNGR2,
PREP, EPOP, B3GALT4, PDX1, PARN, OR4K7P, HUS1B, CRISP3, RAP2B, ALPP, DDX47, RELL2, ANXA11, DDX54, RPS6KA4, ABCA7, RP11-565P22.6, HMCES, OGFR, SEC24C, TMEM250, LY6E, PTGES, PKM, PSMD3,
RAB15, NMB, MYL12BP2, LGALS3, RP11-598D12.4, FBLN1, SLC16A8, CABLES2, SACK1H, CCNO, SLC49A4, TWF1, FBXL6, BBLN, ZDHHC5, LRRC45, VPS18, LIMK2, SMG8, SLC39A7, RPN2, CNOT11, ARHGAP23, SLC2A6, AAMP,
ZNF222, MANEAL, GALNT3, KIAA0930, FKBPL, NADK, LMAN2, TRABD, PKP3, GALNT1, CTB-60B18.22, PDIA4, MICALL1, SMPD2, GMIP, RP11-757F18.3, HS2ST1, PPP4C, ATP23, M6PR, CYP2T1P, APOBEC3H, EIF3B, GPR78, THAP10
